P3
Caenorhabditis elegans, Alliance of Genome Resources curated wild-type expression

The third (count from anterior-most) of twelve postembryonic blast cells for ventral cord motorneurons, ventral hypodermis, vulva, male preanal ganglion; ventral hypodermis in L1.

Identifier: WBbt:0006772
Parent terms: is a ventral cord blast cell

Genes expressed here (31):
- apr-1 (Adenomatous polyposis coli protein;Adenomatous polyposis coli protein-related protein 1): (Nematoda Life Stage, immunohistochemistry) PMID:10766743
- ceh-20 (Homeobox protein ceh-20): (Nematoda Life Stage, in situ reporter) PMID:15750187
- cul-2 (Cullin-2): (Nematoda Life Stage, immunohistochemistry) PMID:10587644
- cye-1 (G1/S-specific cyclin-E): (Nematoda Life Stage, immunohistochemistry) PMID:12606285
- daf-12 (Nuclear hormone receptor HR3;Nuclear hormone receptor family member daf-12): (Nematoda Life Stage, in situ reporter) PMID:10859169
- daf-3 (Smad protein daf-3): (Nematoda Life Stage, in situ reporter) PMID:9334330
- dpy-19 (C-mannosyltransferase dpy-19): (Nematoda Life Stage, in situ reporter) PMID:11023868
- dpy-7 (Cuticle collagen dpy-7): (Nematoda Life Stage, in situ reporter) PMID:9121480
- egl-18 (Putative transcription factor egl-18): (Nematoda Life Stage, in situ reporter) PMID:14975731
- elt-3 (Transcription factor elt-3): (Nematoda Life Stage, immunohistochemistry) PMID:10191044
- ets-4 (Transcription factor ets-4): (Nematoda Life Stage, in situ reporter) PMID:11175356
- hbl-1 (C2H2-type domain-containing protein;Hunchback-like protein): (Nematoda Life Stage, in situ reporter) PMID:9917360; (Nematoda Life Stage, in situ reporter) PMID:12737800
- hlh-3 (Helix-loop-helix protein 3): (Nematoda Life Stage, in situ reporter) PMID:18586090
- let-502 (Rho-associated protein kinase let-502): (Nematoda Life Stage, in situ reporter) PMID:10208747
- let-70 (Ubiquitin-conjugating enzyme E2 2): (Nematoda Life Stage, in situ reporter) PMID:8670823
- lin-14 (Protein lin-14): (Nematoda Life Stage, immunohistochemistry) PMID:1916265; (Nematoda Life Stage, immunohistochemistry) PMID:2922060
- lin-39 (Homeobox protein lin-39): (Nematoda Life Stage, in situ reporter) PMID:16412617
- lpr-1 (Lipocalin domain-containing protein;Lipocln_cytosolic_FA-bd_dom domain-containing protein): (Nematoda Life Stage, in situ reporter) PMID:19269285
- mel-11 (cGMP-dependent protein kinase interacting domain-containing protein): (Nematoda Life Stage, in situ reporter) PMID:10208747
- nhr-25 (Nuclear hormone receptor family member nhr-25): (Nematoda Life Stage, in situ reporter) PMID:10772806
- nhr-40 (Nuclear hormone receptor family member nhr-40): (Nematoda Life Stage, in situ reporter) PMID:16920335
- plx-1 (Sema domain-containing protein): (Nematoda Life Stage, in situ reporter) PMID:11959816
- psa-3 (Transcriptional coregulator psa-3): (Nematoda Life Stage, in situ reporter) PMID:16824957
- qua-1 (Protein qua-1): (Nematoda Life Stage, in situ reporter) PMID:16502424
- ref-2 (Zinc finger transcription factor ref-2): (Nematoda Life Stage, immunohistochemistry) PMID:12091304; (Nematoda Life Stage, in situ reporter) PMID:23586691; 1 more
- unc-40 (Netrin receptor unc-40): (Nematoda Life Stage, in situ reporter) PMID:8861903
- unc-6 (Netrin unc-6): (Nematoda Life Stage, in situ reporter) PMID:8562088; (Nematoda Life Stage, in situ reporter) PMID:20382828
- unc-73 (CRAL-TRIO domain-containing protein;DH domain-containing protein;Rho guanine nucleotide exchange factor 26;Triple functional domain protein): (Nematoda Life Stage, in situ reporter) PMID:9529254; (Nematoda Life Stage, in situ reporter) PMID:16140983
- unc-83 (KASH domain-containing protein;Nuclear migration protein unc-83): (Nematoda Life Stage, immunohistochemistry) PMID:11748140
- vab-15 (Homeobox protein vab-15): (Nematoda Life Stage, in situ reporter) PMID:11333230
- wrt-8 (Warthog protein 8 N-product): (Nematoda Life Stage, in situ reporter) PMID:10523520
